Organism: Homo sapiens
Source: CellMarker 2.0
Tissue: Bone marrow
Condition: normal

Marker genes (2):
- AQP5 (aquaporin 5): review (PMID 32485263)
- PanCK: review (PMID 32485263)

Cell type: Acinar cell, Bone marrow
Cell Ontology: CL:0000622
Papers: CD4 + and CD8 + cytotoxic T lymphocytes may induce mesenchymal cell apoptosis in IgG 8-related disease. The Journal of allergy and clinical immunology 2020 (PMID 32485263)
